Organism: Bos taurus
Source: Gene Ontology annotations
Aspect: molecular function
Evidence codes: ISS sequence or structural similarity

Genes annotated directly (1):
- P2RX4 (purinergic receptor P2X 4): enables, ISS

Further genes annotated to more specific terms (8):
- CCDC51 (coiled-coil domain containing 51)
- CFTR (CF transmembrane conductance regulator)
- ITGAE (integrin subunit alpha E)
- P2RX1 (purinergic receptor P2X 1)
- P2RX2 (purinergic receptor P2X 2)
- P2RX3 (purinergic receptor P2X 3)
- P2RX6 (purinergic receptor P2X 6)
- P2RX7 (purinergic receptor P2X 7)

GO term: ATP-gated ion channel activity
Enables the transmembrane transfer of an ion by a channel that opens when ATP has been bound by the channel complex or one of its constituent parts.
Identifier: GO:0035381
Parent terms: is a ligand-gated channel activity
Child terms with annotated genes: extracellularly ATP-gated monoatomic cation channel activity (7); mitochondrial ATP-gated potassium channel activity (1); intracellularly ATP-gated ion channel activity (1)
